Organism: Homo sapiens
Source: Harmonizome dataset GO Biological Process Annotations 2025
Set type: biological process
Association: gene-biological process associations from curated gene annotations
Measurement: association by literature curation

Genes (8):
AGO2, DICER1, HENMT1, PRKRA, SND1, TARBP2, TERT, TSNAX

Gene list: siRNA processing
Link: http://amigo.geneontology.org/amigo/term/GO:0030422
